sphingolipid biosynthetic process
Drosophila melanogaster, Gene Ontology annotations

The chemical reactions and pathways resulting in the formation of sphingolipids, any of a class of lipids containing the long-chain amine diol sphingosine or a closely related base (a sphingoid).

Identifier: GO:0030148
Synonyms: sphingolipid anabolism; sphingolipid biosynthesis; sphingolipid formation; sphingolipid synthesis
Parent terms: is a sphingolipid metabolic process; is a lipid biosynthetic process
Child terms with annotated genes: sphingomyelin biosynthetic process (1); glycosphingolipid biosynthetic process (10); ceramide biosynthetic process (15); sphingoid biosynthetic process (7); ceramide phosphoethanolamine biosynthetic process (1)
Aspect: biological process
Evidence codes: IBA biological aspect of ancestor; IEA electronic annotation; IMP mutant phenotype

Genes annotated directly (4):
- ghi (ghiberti): involved in, IMP PMID:23260625
- ifc (infertile crescent): involved in, IEA
- Kdsr (3-ketodihydrosphingosine reductase): involved in, IEA; IBA
- lace (lace): involved in, IMP PMID:10490662; IMP PMID:12702658

Genes annotated directly: involved in, IBA (22):
Baldspot, bond, CG16904, CG17821, CG18609, CG30008, CG31141, CG31522, CG31523, CG33110, CG5326, CG6660, CG8534, CG9458, CG9459, Elo68alpha, Elo68beta, eloF, Elovl7, Hacd1, Hacd2, sit

Further genes annotated to more specific terms (26):
alpha4GT1, alpha4GT2, beta4GalNAcTA, beta4GalNAcTB, brn, CDase, CG15533, CG15534, CG16935, CG3376, CG34194, CG6962, Cpes, egh, Fa2h, GABPI, GlcAT-P, GlcAT-S, GlcT, Mulk, nSMase, schlank, Sk1, Sk2, SMSr,
Spt-I
